microRNA set: nicotinate phosphoribosyltransferase activity (GO:0004516)
Species: Homo sapiens
Database: miEAA, GO Annotations indirect mature

microRNAs (2):
hsa-miR-218-5p, hsa-miR-92a-3p
